Organism: Homo sapiens
Source: Harmonizome dataset DrugBank Drug Targets
Set type: drug
Association: protein-drug associations by manual literature curation
Measurement: association by literature curation

Genes (11):
- PTGS1 (prostaglandin-endoperoxide synthase 1)
- SLC22A6 (solute carrier family 22 member 6)
- SLC22A10 (solute carrier family 22 member 10 (gene/pseudogene))
- PTGS2 (prostaglandin-endoperoxide synthase 2)
- SLC22A7 (solute carrier family 22 member 7)
- SLCO2B1 (solute carrier organic anion transporter family member 2B1)
- SLC16A1 (solute carrier family 16 member 1)
- ALB (albumin)
- SLC22A11 (solute carrier family 22 member 11)
- SLC22A8 (solute carrier family 22 member 8)
- AKR1C1 (aldo-keto reductase family 1 member C1)

Set: Salicylic acid
A monohydroxybenzoic acid that is benzoic acid with a hydroxy group at the ortho position. It is obtained from the bark of the white willow and wintergreen leaves. (Chemical Entities of Biological Interest Ontology, CHEBI_16914)
Link: http://www.drugbank.ca/drugs/DB00936
